regulation of protein lipidation
Xenopus tropicalis, Gene Ontology annotations

Any process that modulates the frequency, rate or extent of protein lipidation.

Identifier: GO:1903059
Synonyms: regulation of lipid:protein modification; regulation of protein amino acid lipidation
Parent terms: is a regulation of macromolecule biosynthetic process; is a regulation of protein modification process; is a regulation of lipoprotein metabolic process
Regulates: regulates protein lipidation
Aspect: biological process
Evidence codes: ISS sequence or structural similarity

Genes annotated directly (1):
- rabl3 (RAB, member of RAS oncogene family-like 3): acts upstream of or within, ISS
